Organism: Macaca mulatta
Source: Gene Ontology annotations
Aspect: biological process
Evidence codes: IEA electronic annotation

Genes annotated directly: involved in, IEA (5):
ARF5, ATP10B, OSBPL10, OSBPL11, OSBPL9

Further genes annotated to more specific terms (1):
- RUFY4 (RUN and FYVE domain containing 4)

GO term: lysosomal membrane organization
A process that is carried out at the cellular level which results in the assembly, arrangement of constituent parts, or disassembly of a lysosomal membrane. A lysosomal membrane is the lipid bilayer surrounding the lysosome and separating its contents from the cell cytoplasm.
Identifier: GO:0097212
Synonyms: lysosomal membrane organisation; lysosome membrane organization
Parent terms: is a membrane organization; part of lysosome organization
Child terms with annotated genes: multivesicular body-lysosome fusion (1)
